# GO0000981 sequence specific dna binding rna polymerase ii transcription factor activity

Organism: Rattus norvegicus
Source: miEAA, miRWalk GO mature

microRNAs (1):
- rno-miR-1-3p
